endothelial cell differentiation
Canis lupus familiaris, Gene Ontology annotations

The process in which a mesodermal, bone marrow or neural crest cell acquires specialized features of an endothelial cell, a thin flattened cell. A layer of such cells lines the inside surfaces of body cavities, blood vessels, and lymph vessels, making up the endothelium.

Identifier: GO:0045446
Parent terms: is a epithelial cell differentiation; part of endothelium development
Child terms with annotated genes: endothelial cell development (25); cardiac endothelial cell differentiation (3); lymphatic endothelial cell differentiation (3); blood vessel endothelial cell differentiation (2); endothelial cell fate commitment (3)
Aspect: biological process
Evidence codes: IEA electronic annotation

Genes annotated directly: involved in, IEA (4):
- KDR (kinase insert domain receptor)
- FBN1 (fibrillin 1)
- KDM6B (lysine demethylase 6B)
- MESP1 (mesoderm posterior bHLH transcription factor 1)

Further genes annotated to more specific terms (32):
ACVR1 AMOTL2 BMPR2 CDH5 CLDN3 COL18A1 DSP EZR F11R F2RL1 HEY2 HPSE KCTD10 MET MYADM NOTCH1 PDPN PECAM1 PPP1R16B PROX1 RAP1A RAP2C RAPGEF2 RAPGEF3 RDX
ROBO4 SMAD4 SOX18 STC1 TJP1 TJP2 TJP3
